Gene set: hazardous
Species: Homo sapiens
Database: Harmonizome dataset GeneRIF Biological Term Annotations
Set type: biological term
Association: gene-biological term associations from literature-supported statements describing functions of genes
Measurement: association by literature curation

Genes (7):
NPPB, APOE, RECQL5, ABCB1, SULT1A1, PER2, ANKK1
